microRNA set: glutamine biosynthetic process (GO:0006542)
Species: Mus musculus
Database: miEAA, GO Annotations indirect mature

microRNAs (8):
- mmu-miR-129-5p
- mmu-miR-450b-3p
- mmu-miR-1892
- mmu-miR-155-5p
- mmu-miR-340-5p
- mmu-miR-3100-5p
- mmu-miR-758-3p
- mmu-miR-7b-5p
